Organism: Homo sapiens
Source: GTRD 20.06 (part 3 of 5)
Method: at least one ChIP-seq meta-cluster of the factor in the promoter, -1000 to +100 bp from the transcription start site

Bound genes, continued:
ENSG00000272146, ENSG00000272162, ENSG00000272172, ENSG00000272192, ENSG00000272195, ENSG00000272273, ENSG00000272297, ENSG00000272384, ENSG00000272407, ENSG00000272410, ENSG00000272438, ENSG00000272459, ENSG00000272523, ENSG00000272524, ENSG00000272525, ENSG00000272556, ENSG00000272617, ENSG00000272645, ENSG00000272662, ENSG00000272663, ENSG00000272677, ENSG00000272693, ENSG00000272694, ENSG00000272721, ENSG00000272734,
ENSG00000272741, ENSG00000272752, ENSG00000272762, ENSG00000272772, ENSG00000272822, ENSG00000272853, ENSG00000272869, ENSG00000272888, ENSG00000272894, ENSG00000272916, ENSG00000272921, ENSG00000272933, ENSG00000272980, ENSG00000272994, ENSG00000273004, ENSG00000273015, ENSG00000273046, ENSG00000273062, ENSG00000273066, ENSG00000273084, ENSG00000273154, ENSG00000273155, ENSG00000273179, ENSG00000273184, ENSG00000273217,
ENSG00000273269, ENSG00000273270, ENSG00000273291, ENSG00000273297, ENSG00000273299, ENSG00000273345, ENSG00000273432, ENSG00000273571, ENSG00000273596, ENSG00000273654, ENSG00000273674, ENSG00000273812, ENSG00000274086, ENSG00000274235, ENSG00000274259, ENSG00000274322, ENSG00000274409, ENSG00000274430, ENSG00000274691, ENSG00000274732, ENSG00000274760, ENSG00000274827, ENSG00000274845, ENSG00000274874, ENSG00000274892,
ENSG00000275198, ENSG00000275206, ENSG00000275294, ENSG00000275312, ENSG00000275395, ENSG00000275559, ENSG00000275634, ENSG00000275646, ENSG00000275674, ENSG00000275693, ENSG00000275839, ENSG00000275929, ENSG00000276087, ENSG00000276089, ENSG00000276116, ENSG00000276179, ENSG00000276418, ENSG00000276431, ENSG00000276521, ENSG00000276528, ENSG00000276632, ENSG00000276678, ENSG00000276685, ENSG00000276784, ENSG00000276805,
ENSG00000276828, ENSG00000277108, ENSG00000277124, ENSG00000277142, ENSG00000277269, ENSG00000277413, ENSG00000277460, ENSG00000277502, ENSG00000277511, ENSG00000277524, ENSG00000277527, ENSG00000277602, ENSG00000277670, ENSG00000277782, ENSG00000277830, ENSG00000277922, ENSG00000278013, ENSG00000278050, ENSG00000278104, ENSG00000278106, ENSG00000278144, ENSG00000278382, ENSG00000278593, ENSG00000278678, ENSG00000278754,
ENSG00000278863, ENSG00000278894, ENSG00000278952, ENSG00000278966, ENSG00000278982, ENSG00000279002, ENSG00000279007, ENSG00000279029, ENSG00000279040, ENSG00000279048, ENSG00000279056, ENSG00000279069, ENSG00000279082, ENSG00000279086, ENSG00000279114, ENSG00000279140, ENSG00000279166, ENSG00000279204, ENSG00000279209, ENSG00000279214, ENSG00000279218, ENSG00000279243, ENSG00000279256, ENSG00000279257, ENSG00000279259,
ENSG00000279264, ENSG00000279289, ENSG00000279306, ENSG00000279326, ENSG00000279329, ENSG00000279336, ENSG00000279370, ENSG00000279407, ENSG00000279420, ENSG00000279427, ENSG00000279438, ENSG00000279450, ENSG00000279491, ENSG00000279539, ENSG00000279579, ENSG00000279584, ENSG00000279602, ENSG00000279613, ENSG00000279628, ENSG00000279641, ENSG00000279648, ENSG00000279679, ENSG00000279689, ENSG00000279691, ENSG00000279717,
ENSG00000279719, ENSG00000279749, ENSG00000279753, ENSG00000279790, ENSG00000279799, ENSG00000279809, ENSG00000279865, ENSG00000279879, ENSG00000279880, ENSG00000279901, ENSG00000279908, ENSG00000279925, ENSG00000279971, ENSG00000279985, ENSG00000279988, ENSG00000280032, ENSG00000280046, ENSG00000280124, ENSG00000280129, ENSG00000280160, ENSG00000280161, ENSG00000280187, ENSG00000280229, ENSG00000280251, ENSG00000280252,
ENSG00000280265, ENSG00000280277, ENSG00000280300, ENSG00000280305, ENSG00000280311, ENSG00000280331, ENSG00000280362, ENSG00000280365, ENSG00000280367, ENSG00000280373, ENSG00000280385, ENSG00000280390, ENSG00000280417, ENSG00000280440, ENSG00000280453, ENSG00000280530, ENSG00000280571, ENSG00000280607, ENSG00000280671, ENSG00000280734, ENSG00000280904, ENSG00000280987, ENSG00000281010, ENSG00000281039, ENSG00000281311,
ENSG00000281501, ENSG00000281656, ENSG00000281676, ENSG00000282278, ENSG00000282300, ENSG00000282501, ENSG00000282527, ENSG00000282682, ENSG00000282804, ENSG00000282827, ENSG00000282836, ENSG00000282840, ENSG00000282842, ENSG00000282870, ENSG00000282995, ENSG00000283000, ENSG00000283023, ENSG00000283108, ENSG00000283117, ENSG00000283151, ENSG00000283156, ENSG00000283186, ENSG00000283208, ENSG00000283219, ENSG00000283342,
ENSG00000283352, ENSG00000283356, ENSG00000283367, ENSG00000283445, ENSG00000283495, ENSG00000283515, ENSG00000283528, ENSG00000283549, ENSG00000283557, ENSG00000283563, ENSG00000283580, ENSG00000283695, ENTPD1-AS1, ENTPD2, ENTPD3, ENTPD3-AS1, ENTPD4, ENTPD5, ENTPD6, ENTPD7, ENTREP3, ENY2, EOLA1, EOLA1-DT, EOLA2,
EOLA2-DT, EP300, EP300-AS1, EP400, EP400P1, EPB41, EPB41L3, EPB41L4A, EPB41L4B, EPC1, EPC1-AS1, EPC2, EPCAM, EPCIP-AS1, EPDR1, EPG5, EPHA10, EPHA2, EPHA3, EPHA6, EPHB1, EPHB3, EPHX2, EPM2A, EPM2AIP1,
EPN1, EPN2, EPN3, EPOR, EPRS1, EPS15, EPS15L1, EPS8, EPS8L2, EQTN, ERAL1, ERAP1, ERAP2, ERBB2, ERBB3, ERBIN, ERC1, ERC2, ERCC1, ERCC2, ERCC5, ERCC6, ERCC6L2, ERCC6L2-AS1, ERCC8,
ERG28, ERGIC1, ERGIC2, ERH, ERI1, ERI2, ERI3, ERICH1, ERICH3-AS1, ERICH6, ERICH6-AS1, ERLEC1, ERLIN1, ERLIN2, ERMARD, ERN1, ERO1A, ERO1B, ERP29, ERP44, ERRFI1, ERV3-1, ERVK3-1, ESCO1, ESCO2,
ESF1, ESR2, ESRP1, ESRP2, ESS2, ESYT1, ESYT2, ESYT3, ETF1, ETFA, ETFBKMT, ETFDH, ETFRF1, ETFRF1P1, ETNK1, ETNK1-DT, ETNPPL, ETS2, ETV2, ETV3, ETV5, ETV6, EVA1C, EVC, EVI5,
EVI5L, EVPL, EWSR1, EXD1, EXD2, EXD3, EXO1, EXO5, EXOC1, EXOC1L, EXOC2, EXOC4, EXOC5, EXOC5P1, EXOC8, EXOG, EXOSC1, EXOSC10, EXOSC2, EXOSC3, EXOSC4, EXOSC5, EXOSC6, EXOSC7, EXOSC8,
EXOSC9, EXT1, EXTL2, EXTL3, EYA1, EYA3, EYS, EZH1, EZH2, EZR, F11R, F12, F13A1, F13B, F3, F7, F8, FAABTP, FAAH, FAAH2, FAAP100, FABP5P3, FADD, FADS1, FADS2,
FAF1, FAF2, FAHD1, FAHD2A, FAIM, FALEC, FAM107B, FAM110B, FAM111B, FAM114A1, FAM114A2, FAM117A, FAM117B, FAM120A, FAM120AOS, FAM120B, FAM120C, FAM131A, FAM133A, FAM133B, FAM133EP, FAM135A, FAM135B, FAM13A, FAM13C,
FAM149B1, FAM151B, FAM151B-DT, FAM156A, FAM162A, FAM168A, FAM168B, FAM169A, FAM171A1, FAM174A, FAM174A-DT, FAM174B, FAM174C, FAM177B, FAM178B, FAM185A, FAM187A, FAM193A, FAM193B, FAM199X, FAM204A, FAM216A, FAM217B, FAM218A, FAM219A,
FAM21EP, FAM220A, FAM222A, FAM222A-AS1, FAM222B, FAM227A, FAM227B, FAM228B, FAM229B, FAM234A, FAM234B, FAM240B, FAM242A, FAM24B, FAM3B, FAM3C, FAM43A, FAM47E, FAM47E-STBD1, FAM50A, FAM53A, FAM66B, FAM66C, FAM76A, FAM76B,
FAM81A, FAM81B, FAM86B1, FAM86B2, FAM86DP, FAM86EP, FAM86GP, FAM86KP, FAM87B, FAM88B, FAM88E, FAM8A1, FAM90A10P, FAM91A1, FAM9A, FAN1, FANCA, FANCB, FANCD2, FANCD2P2, FANCG, FANCI, FANCM, FANK1, FAP,
FAR1, FARP1, FARP2, FARS2-AS1, FARSA, FARSB, FASN, FASTK, FASTKD1, FASTKD2, FASTKD3, FASTKD4, FASTKD5, FAT1, FAT3, FAU, FAUP4, FBF1, FBH1, FBL, FBLN7, FBN2, FBRS, FBXL12, FBXL13,
FBXL16, FBXL17, FBXL18, FBXL19, FBXL19-AS1, FBXL2, FBXL20, FBXL5, FBXL6, FBXL8, FBXL9P, FBXO11, FBXO15, FBXO16, FBXO22, FBXO24, FBXO25, FBXO28, FBXO3, FBXO31, FBXO32, FBXO33, FBXO34, FBXO34-AS1, FBXO36,
FBXO38, FBXO4, FBXO42, FBXO44, FBXO45, FBXO46, FBXO48, FBXO5, FBXO7, FBXO8, FBXO9, FBXW11, FBXW2, FBXW7, FBXW8, FBXW9, FCF1, FCRL3, FCRLB, FDFT1, FDPS, FDX2, FDXACB1, FDXR, FECH,
FEM1A, FEM1B, FEM1C, FEN1, FER, FER1L6-AS1, FERMT2, FERRY3, FEZ2, FEZF1, FEZF1-AS1, FGD4, FGD5-AS1, FGD6, FGF10-AS1, FGF12, FGF12-AS1, FGFR1OP2, FGGY, FH, FHIP1A, FHIP1A-DT, FHIP1B, FHIP2A, FHIP2B,
FHIT, FHL1P1, FIBP, FICD, FIG4, FIGNL1, FILIP1L, FIP1L1, FIRRE, FIRRM, FIS1, FITM2, FIZ1, FKBP10, FKBP11, FKBP14, FKBP15, FKBP1A, FKBP2, FKBP3, FKBP4, FKBP7, FKBP8, FKBP9, FKBPL,
FKTN, FKTN-AS1, FLAD1, FLCN, FLG-AS1, FLII, FLJ13224, FLJ30679, FLJ46284, FLNB, FLNC-AS1, FLOT1, FLT1P1, FLVCR1, FLVCR1-DT, FMC1, FMC1-LUC7L2, FMN1, FMN2, FMO3, FMO4, FMO9P, FMR1, FMR1-AS1, FN3K,
FNBP1L, FNBP4, FNDC3A, FNDC3B, FNIP1, FNTB, FO704657.1, FOCAD-AS1, FOLH1, FOS, FOSB, FOSL2, FOXB1, FOXD1, FOXD2-AS1, FOXJ2, FOXJ3, FOXK1, FOXK2, FOXM1, FOXN2, FOXN3, FOXN3-AS1, FOXO1, FOXO1B,
FOXO3, FOXO4, FOXP1, FOXP2, FOXRED1, FOXRED2, FPGS, FPGT, FPGT-TNNI3K, FRA10AC1, FRAT1, FRAT2, FRG1, FRG1-DT, FRG1BP, FRG1CP, FRG1HP, FRG1JP, FRMD4B, FRMD6, FRMD6-AS1, FRMD8, FRMPD2, FRRS1, FRS2,
FRY, FRYL, FSAF1, FSBP, FSD1L, FSIP1, FSTL3, FSTL4, FSTL5, FTH1, FTH1P10, FTH1P29, FTL, FTLP19, FTO, FTSJ1, FTSJ3, FTX, FUBP1, FUBP3, FUCA2, FUNDC2, FUS, FUT8, FUZ,
FXR2, FYCO1, FYRD1, FYTTD1, FZD1, FZD2, FZD4, FZD4-DT, FZD6, FZD8, FZR1, G3BP1, G3BP2, G6PC3, GAA, GAB1, GABARAP, GABARAPL1, GABARAPL3, GABPA, GABPB1, GABPB2, GABRB3, GADD45A, GADD45G,
GAK, GALC, GALE, GALK2, GALNS, GALNT11, GALNT18, GALNT2, GALNT3, GALNT7, GALNT9, GALNTL6, GALR1, GALT, GANAB, GANC, GAPDH, GAPDHP51, GAPVD1, GAR1, GAR1-DT, GAREM1, GARIN5A, GARNL3, GARS1,
GART, GAS2, GAS2L3, GAS5, GAS7, GASK1B, GASK1B-AS1, GATA2, GATAD1, GATAD2A, GATAD2B, GATB, GATC, GATM, GBA1, GBA1LP, GBA2, GBA3, GBF1, GBP2, GBP5, GCAT, GCC1, GCC2, GCC2-AS1,
GCFC2, GCLC, GCLM, GCN1, GCNT1, GCSAML, GCSH, GDA, GDAP1, GDAP2, GDF11, GDF5, GDF9, GDI1, GDI2, GDPD1, GDPD4, GDPD5, GEMIN2, GEMIN4, GEMIN6, GEMIN7, GEMIN8, GEN1, GET1,
GET3, GET4, GFER, GFI1B, GFM1, GFM2, GFPT1, GFUS, GGA1, GGA2, GGA3, GGACT, GGCT, GGCX, GGH, GGNBP2, GHDC, GHITM, GHR, GHRHR, GHRLOS, GID4, GID8, GIGYF2, GIHCG,
GIMAP1, GIN1, GINS1, GINS2, GINS3, GIPC1, GIPC2, GIT2, GK, GK5, GKAP1, GLA, GLB1L, GLB1L2, GLCE, GLE1, GLG1, GLI1, GLI3, GLIDR, GLIPR1L2, GLMN, GLMP, GLOD4, GLP2R,
GLRA3, GLRX, GLRX2, GLRX5, GLRX5P3, GLS, GLT8D1, GLTC1, GLTP, GLUD1, GLUD1P2, GLUD1P3, GLYATL1, GLYCTK, GLYR1, GMCL1, GMDS, GMDS-DT, GMFB, GMNN, GMPPA, GMPPB, GMPR2, GMPS, GNA11,
GNA12, GNA13, GNA15-DT, GNAI2, GNAI3, GNAO1, GNAO1-DT, GNAQ, GNB1, GNB1-DT, GNB1L, GNB2, GNB4, GNB5, GNE, GNG12-AS1, GNL1, GNL2, GNL3, GNL3L, GNMT, GNPAT, GNPDA1, GNPNAT1, GNPTAB,
GNPTG, GNRHR2, GNS, GOLGA1, GOLGA2, GOLGA3, GOLGA4, GOLGA4-AS1, GOLGA5, GOLGA6L2, GOLGA8B, GOLGB1, GOLIM4, GOLM2, GOLPH3, GOLPH3L, GOLT1B, GON4L, GON7, GOPC, GORAB, GORAB-AS1, GORASP2, GOSR1, GOSR2,
GOT1, GOT1-DT, GOT2, GPALPP1, GPAM, GPANK1, GPAT3, GPAT4, GPATCH11, GPATCH2, GPATCH3, GPATCH4, GPBP1, GPBP1L1, GPC6, GPCPD1, GPHN, GPHRA, GPHRB, GPI, GPKOW, GPN1, GPN3, GPNMB, GPR108,
GPR137, GPR141, GPR146, GPR158, GPR160, GPR176, GPR176-DT, GPR180, GPR19, GPR199P, GPR3, GPR52, GPRASP3, GPRC5B, GPRC5C, GPRIN2, GPS2, GPSM3, GPT2, GPX1, GPX4, GRAMD1A, GRAMD1C, GRAMD2B, GRAMD4,
GRB10, GRB2, GRB7, GREB1, GRHL1, GRHL2, GRHL2-DT, GRHL3, GRHPR, GRIA2, GRID2, GRIN2B, GRIPAP1, GRK1, GRK4, GRK5, GRK6, GRM7, GRN, GRPEL1, GRPEL2, GRTP1-AS1, GRWD1, GS1-204I12.4, GS1-279B7.1,
GSC, GSK3A, GSK3B, GSK3B-DT, GSKIP, GSPT1, GSR, GSTA4, GSTCD, GSTO1, GSTP1, GSTZ1, GTF2A1, GTF2A1-AS1, GTF2A2, GTF2B, GTF2E1, GTF2F1, GTF2F2, GTF2H1, GTF2H2C, GTF2H3, GTF2H4, GTF2I, GTF2IP12,
GTF2IRD1P1, GTF2IRD2B, GTF3A, GTF3C1, GTF3C2, GTF3C2-AS2, GTF3C3, GTF3C4, GTF3C5, GTF3C6, GTPBP1, GTPBP2, GTPBP3, GTPBP4, GTPBP6, GTPBP8, GTSE1, GTSE1-DT, GUCD1, GUCY1A2, GUF1, GUK1, GULP1, GUSB, GUSBP1,
GUSBP11, GVQW3, GXYLT1, GYG1, GYS1, GZF1, H1-8, H1-9P, H2AC11, H2AC12, H2AC13, H2AC14, H2AC15, H2AC17, H2AC20, H2AC21, H2AC25, H2AC6, H2AJ, H2AX, H2AZ1, H2AZ2, H2AZ2-DT, H2AZP7, H2BC11,
H2BC12, H2BC13, H2BC14, H2BC15, H2BC17, H2BC18, H2BC21, H2BC26, H2BC4, H2BC5, H2BC6, H3-3B, H3C11, H3C12, H3C4, H3C6, H3P18, H3P21, H4C16, H4C2, H4C5, H4C8, HABP4, HACD1, HACD2,
HACD3, HACE1, HACL1, HACL2, HADH, HADHB, HAGH, HAPSTR1, HARBI1, HARS1, HARS2, HASPIN, HAT1, HAUS1, HAUS2, HAUS3, HAUS4, HAUS5, HAUS5-DT, HAUS6, HAUS8, HAVCR2, HAX1, HBP1, HBS1L,
HCAR2, HCFC1R1, HCFC2, HCG15, HCG18, HCG20, HCG25, HCG27, HCG9, HCN3, HCP5, HCP5B, HDAC10, HDAC4, HDAC4-AS1, HDAC6, HDAC7, HDAC8, HDAC9, HDDC3, HDGF, HDGFL2, HDHD5, HDHD5-AS1, HDLBP,
HEATR1, HEATR5A, HEATR5A-DT, HEATR5B, HEATR6, HEBP2, HECA, HECTD1, HECTD2, HECTD3, HECTD4, HEG1, HEIH, HELB, HELLS, HELQ, HELZ, HEMK1, HEMK2, HERC1, HERC2P2, HERC3, HERC4, HERPUD1, HERPUD2,
HERPUD2-AS1, HES1, HES4, HEXA, HEXA-AS1, HEXB, HEXD, HEXIM1, HEXIM2, HEY2-AS1, HGH1, HGS, HGSNAT, HHIP, HHLA2, HIBADH, HIBCH, HIF1A, HIF1A-AS3, HIGD1A, HIGD1AP13, HIGD2A, HIKESHI, HILPDA, HILPDA-AS1,
HINFP, HINT1, HINT2, HINT3, HIP1, HIPK1, HIPK1-AS1, HIPK3, HIRA, HIRIP3, HIST1H3B, HIVEP1, HJURP, HJV, HK1, HK2, HK2-DT, HLA-DMA, HLA-DMB, HLCS, HLCS-AS1, HLF, HLTF, HM13, HM13-AS1,
HMBOX1, HMBS, HMCES, HMCN1, HMG20A, HMG20B, HMGA2, HMGB1, HMGB1P50, HMGB2, HMGB3, HMGB3P22, HMGCL, HMGCR, HMGCS1, HMGN1, HMGN1P16, HMGN1P5, HMGN3, HMGN4, HMGN5, HMGXB3, HMGXB4, HMMR, HMOX2,
HNRNPA0, HNRNPA1, HNRNPA2B1, HNRNPA3, HNRNPAB, HNRNPC, HNRNPD, HNRNPDL, HNRNPF, HNRNPH1, HNRNPH2, HNRNPH3, HNRNPK, HNRNPL, HNRNPLL, HNRNPM, HNRNPR, HNRNPU, HNRNPUL1, HNRNPUL2, HNRNPUL2-BSCL2, HOGA1, HOMER1, HOMER2, HOMEZ,
HOOK1, HOOK2, HOOK3, HOPX, HORMAD1, HOTAIRM1, HOXA1, HOXA2, HOXA9, HOXB13, HOXB9, HOXC-AS1, HOXC13, HOXC4, HOXC9, HP1BP3, HPF1, HPN, HPS1, HPS3, HPS4, HPS5, HRAS, HRCT1, HRK,
HROB, HS1BP3, HS2ST1, HS3ST3A1, hsa-mir-423, HSBP1, HSCB, HSD11B1L, HSD17B1-AS1, HSD17B11, HSD17B4, HSD17B6, HSD17B7, HSD17B7P2, HSD52, HSDL1, HSDL2, HSF2BP, HSP90AA1, HSP90AB1, HSP90B1, HSPA12A, HSPA13, HSPA14, HSPA1B,
HSPA2, HSPA2-AS1, HSPA4, HSPA5, HSPA5-DT, HSPA6, HSPA9, HSPB1, HSPB2, HSPB2-C11orf52, HSPB6, HSPBAP1, HSPD1, HSPE1, HSPE1-MOB4, HSPH1, HTD2, HTR5A, HTR7P1, HTRA2, HTT, HTT-AS, HUS1, HUWE1, HYAL3,
HYCC2, HYDIN, HYOU1, HYPK, IAH1, IARS1, IARS2, IARS2P1, IBA57, IBA57-DT, IBTK, ICA1, ICA1L, ICAM3, ICE1, ICE2, ICMT, ICMT-DT, ID1, ID2, ID2-AS1, IDH1, IDH3A, IDH3B, IDH3G,
IDI1, IDS, IER2, IER3IP1, IFI16, IFI27L1, IFI35, IFI44L, IFI6, IFIT2, IFITM1, IFITM3, IFNAR1, IFNAR2, IFRD1, IFRD2, IFT122, IFT140, IFT172, IFT20, IFT25, IFT27, IFT43, IFT46, IFT52,
IFT54, IFT56, IFT57, IFT70A, IFT74, IFT74-AS1, IFT80, IFTAP, IGBP1P5, IGF1R, IGF2BP2, IGF2BP2-AS1, IGF2BP3, IGFBP3, IGFLR1, IGHE, IGHMBP2, IGHV3-29, IGHVII-30-1, IGHVII-60-1, IGHVIII-25-1, IGHVIII-47-1, IGHVIII-67-3, IGHVIII-82, IGKV2D-40,
IGSF10, IGSF8, IGSF9, IK, IKBIP, IKBKB, IKBKB-DT, IKBKG, IKZF3, IKZF4, IKZF5, IL10RA, IL12A-AS1, IL13RA1, IL17RA, IL17RB, IL17RC, IL18, IL18R1, IL1RN, IL21R, IL23A, IL4I1, IL5, IL5RA,
IL6ST, IL6ST-DT, IL7R, IL9RP5, ILF2, ILF3, ILF3-DT, ILK, ILKAP, ILRUN, ILRUN-AS1, IMMP1L, IMMT, IMP3, IMP4, IMPA1, IMPACT, IMPDH1, IMPDH2, INCENP, INF2, ING1, ING3, ING4, ING5,
INGX, INHBA, INIP, INKA2, INKA2-AS1, INO80, INO80B, INO80B-WBP1, INO80C, INO80E, INPP4B, INPP5A, INPP5E, INPP5K, INPPL1, INSIG1, INSIG1-DT, INSIG2, INSM2, INSR, INTS1, INTS10, INTS11, INTS12, INTS13,
INTS14, INTS2, INTS3, INTS4, INTS5, INTS6, INTS6P1, INTS7, INTS8, INTS9, INTU, INVS, IP6K1, IP6K2, IPMK, IPO11, IPO13, IPO4, IPO7, IPO8P1, IPPK, IQANK1, IQCB1, IQCC, IQCH,
IQCH-AS1, IQCK, IQCM, IQCN, IQGAP1, IQGAP3, IRAG1-AS1, IRAK1, IRAK3, IRAK4, IREB2, IRF2, IRF2-DT, IRF2BP2, IRF2BPL, IRF5, IRF5P1, IRF6, IRGQ, IRS1, IRS2, IRX3, IRX4, ISCA1, ISCA2,
ISCU, ISG15, ISG20, ISG20L2, ISL1, ISL1-DT, ISLR2, ISOC2, IST1, ISX, ISY1, ISY1-RAB43, ITCH, ITFG1, ITFG2, ITFG2-AS1, ITGA6, ITGA7, ITGAE, ITGAV, ITGB1, ITGB1-DT, ITGB1BP1, ITGB3BP, ITGB5,
ITIH4, ITK, ITLN2, ITPKC, ITPR1, ITPR1-DT, ITPRID1, ITPRID2, ITSN1, IVD, IVNS1ABP, IWS1, IZUMO4, JADE1, JADE3, JAG1, JAGN1, JAK1, JAK2, JAKMIP1, JAM2, JARID2, JARID2-AS1, JDP2, JKAMP,
JMJD1C, JMJD1C-AS1, JMJD4, JMJD6, JMJD7, JMJD7-PLA2G4B, JMJD8, JMY, JOSD1, JOSD2, JPT2, JPX, JRK, JRKL, JTB, JTB-DT, JUN, JUNB, JUND, JUP, KANK1, KANK2, KANSL1, KANSL1-AS1, KANSL1L,
KANSL2, KANSL3, KARS1, KASH5, KAT14, KAT5, KAT6A, KAT6B, KAT7, KAT8, KATNA1, KATNAL1, KATNAL2, KATNBL1, KATNIP, KAZALD1, KAZALD1-DT, KBTBD11-OT1, KBTBD2, KBTBD3, KBTBD4, KBTBD6, KBTBD6-DT, KBTBD7, KBTBD8,
KCNAB1, KCNAB2, KCNIP2-AS1, KCNIP4, KCNJ15, KCNK1, KCNK5, KCNMA1-AS1, KCNN2, KCNQ1OT1, KCNT2, KCTD10, KCTD11, KCTD15, KCTD16, KCTD17, KCTD18, KCTD20, KCTD21, KCTD21-AS1, KCTD5, KCTD7, KCTD9, KDELR1, KDELR2,
KDELR3, KDF1, KDM1A, KDM1B, KDM2A, KDM2B, KDM3A, KDM4A, KDM4B, KDM4C, KDM4D, KDM5A, KDM5B, KDM5C, KDM5D, KDM6A, KDM6B, KDM8, KDSR, KDSR-DT, KEAP1, KHDC4, KHDRBS1, KHDRBS2-OT1, KHK,
KHNYN, KHSRP, KIAA0040, KIAA0232, KIAA0319L, KIAA0408, KIAA0586, KIAA0753, KIAA0825, KIAA0930, KIAA1143, KIAA1191, KIAA1217, KIAA1328, KIAA1586, KIAA1671, KIAA2013, KICS2, KIDINS220, KIF11, KIF15, KIF16B, KIF18A, KIF18B, KIF1A,
KIF1B, KIF20A, KIF20B, KIF21A, KIF22, KIF25, KIF26B, KIF2A, KIF2C, KIF3A, KIF3B, KIF4A, KIF5C, KIF9, KIFBP, KIFC1, KIFC2, KIN, KIZ, KLC1, KLC4, KLF10, KLF16, KLF17P2, KLF2,
KLF2-DT, KLF3, KLF4, KLF6, KLHDC1, KLHDC10, KLHDC2, KLHDC3, KLHDC8B, KLHDC9, KLHL11, KLHL12, KLHL17, KLHL18, KLHL20, KLHL21, KLHL24, KLHL26, KLHL27, KLHL28, KLHL32, KLHL35, KLHL5, KLHL7, KLHL8,
KLHL9, KLK12, KLK15, KLK2, KLKP1, KLLN, KLRK1, KMO, KMT2A, KMT2C, KMT2D, KMT2E, KMT5A, KMT5B, KMT5C, KNG1, KNL1, KNOP1, KNSTRN, KNTC1, KPNA1, KPNA2, KPNA3, KPNA5, KPNA6,
KPNB1, KPNB1-DT, KRABD1, KRABD2, KRCC1, KRI1, KRIT1, KRR1, KRT10, KRT10-AS1, KRT18, KRT18P26, KRT18P36, KRT18P52, KRT19P2, KRT19P3, KRT223P, KRT224P, KRT24, KRT4, KRT7, KRT7-AS, KRT8, KRT80, KRT8P25,
KRT8P37, KRTAP13-5P, KRTAP19-1, KRTAP19-3, KRTAP19-4, KRTAP19-5, KRTAP19-6, KRTAP19-7, KRTAP2-4, KRTAP20-2, KRTAP20-4, KRTAP21-4P, KRTAP3-2, KRTAP5-7, KRTAP5-AS1, KRTAP6-1, KRTAP6-2, KRTAP6-3, KRTAP9-8, KRTCAP2, KSR2, KTN1, KXD1, KYAT1, KYAT3,
L2HGDH, L3HYPDH, L3MBTL2, LACTB, LACTB2, LACTB2-AS1, LAD1, LAMA5, LAMA5-AS1, LAMB3, LAMB4, LAMC1, LAMP1, LAMTOR1, LAMTOR2, LAMTOR3, LAMTOR4, LAMTOR5, LAMTOR5-AS1, LANCL2, LAP3, LAPTM4A, LAPTM4B, LARGE2, LARP1,
LARP1B, LARP4, LARP6, LARP7, LARS1, LARS2, LAS1L, LASP1, LATS2, LBHD1, LBR, LCA5L, LCDR, LCE3E, LCE6A, LCMT1, LCMT1-AS1, LCN2, LCOR, LCORL, LCP1, LCT, LDAH, LDB2, LDHA,
LDHBP1, LDHD, LDLR, LDLRAD4, LEF1, LEKR1, LEMD2, LEMD3, LENG8, LENG8-AS1, LENG9, LEO1, LEPROTL1, LERFS, LETM1, LETMD1, LFNG, LGALS3BP, LGALS8, LGALS8-AS1, LGALS9, LGALSL, LGI1, LGI2, LGMN,
LIAS, LIAT1, LIFR-AS1, LIG3, LIG4, LIMA1, LIMCH1, LIMD1, LIMS1, LIMS1-AS1, LIN37, LIN52, LIN54, LIN7C, LIN9, LINC00160, LINC00161, LINC00240, LINC00261, LINC00324, LINC00339, LINC00365, LINC00458, LINC00467, LINC00471,
LINC00520, LINC00536, LINC00587, LINC00612, LINC00620, LINC00648, LINC00652, LINC00662, LINC00665, LINC00667, LINC00680, LINC00703, LINC00708, LINC00710, LINC00836, LINC00839, LINC00852, LINC00853, LINC00869, LINC00879, LINC00886, LINC00898, LINC00901, LINC00910, LINC00940,
LINC00941, LINC00957, LINC00960, LINC01011, LINC01089, LINC01098, LINC01128, LINC01134, LINC01144, LINC01153, LINC01162, LINC01192, LINC01194, LINC01198, LINC01256, LINC01260, LINC01266, LINC01275, LINC01278, LINC01322, LINC01339, LINC01347, LINC01361, LINC01391, LINC01409,
LINC01410, LINC01411, LINC01431, LINC01497, LINC01508, LINC01535, LINC01547, LINC01549, LINC01558, LINC01562, LINC01569, LINC01606, LINC01609, LINC01616, LINC01619, LINC01623, LINC01653, LINC01741, LINC01767, LINC01775, LINC01778, LINC01829, LINC01844, LINC01849, LINC01854,
LINC01916, LINC01925, LINC01941, LINC01955, LINC01970, LINC01972, LINC01978, LINC02018, LINC02028, LINC02052, LINC02055, LINC02112, LINC02142, LINC02145, LINC02166, LINC02201, LINC02202, LINC02223, LINC02236, LINC02240, LINC02241, LINC02276, LINC02288, LINC02289, LINC02293,
LINC02324, LINC02338, LINC02343, LINC02408, LINC02410, LINC02458, LINC02482, LINC02509, LINC02518, LINC02530, LINC02614, LINC02620, LINC02621, LINC02709, LINC02716, LINC02733, LINC02759, LINC02777, LINC02790, LINC02824, LINC02831, LINC02845, LINC02846, LINC02889, LINC02901,
LINC02983, LINC02987, LINC03009, LINC03011, LINC03013, LINC03014, LINC03015, LINC03016, LINC03033, LINC03057, LINC03065, LINC03100, LINC03107, LINC03143, LINC03146, LINC03189, LINS1, LIPA, LIPG, LIPT1, LIPT2, LIPT2-AS1, LITAF, LITATS1, LIX1L,
LIX1L-AS1, LLGL2, LLPH, LLPH-DT, LMAN1, LMAN2, LMBR1, LMBR1L, LMBRD1, LMBRD2, LMCD1, LMF1, LMF2, LMLN, LMNA, LMNB1, LMNB1-DT, LMNB2, LMNTD1, LMO3, LMO4, LMO7, LMOD2, LMTK2, LMX1B,
LMX1B-DT, LNC-LBCS, LNCMB1, LNCOC1, LNP1, LNPEP, LNPK, LNX1, LNX1-AS1, LOC100128293, LOC100128939, LOC100129949, LOC100130612, LOC100130714, LOC100131557, LOC100288637, LOC100289230, LOC100419318, LOC100419356, LOC100419366, LOC100419572, LOC100419654, LOC100419741, LOC100420385, LOC100420423,
LOC100420424, LOC100420990, LOC100421385, LOC100421513, LOC100421622, LOC100422300, LOC100422398, LOC100505942, LOC100505985, LOC100506235, LOC100507250, LOC100652758, LOC100652967, LOC100996437, LOC100996660, LOC101926907, LOC101927141, LOC101927687, LOC101927702, LOC101927948, LOC101928008, LOC101928053, LOC101928295, LOC101928401, LOC101928446,
LOC101928894, LOC101929104, LOC101929413, LOC101929566, LOC101929609, LOC102546299, LOC102723878, LOC102724023, LOC105274304, LOC105369147, LOC105369515, LOC105369728, LOC105369736, LOC105370103, LOC105370532, LOC105370777, LOC105370921, LOC105370947, LOC105371062, LOC105371143, LOC105371240, LOC105371430, LOC105372146, LOC105372165, LOC105372295,
LOC105372480, LOC105372710, LOC105372747, LOC105373223, LOC105373496, LOC105373888, LOC105374041, LOC105374524, LOC105374645, LOC105374655, LOC105375366, LOC105376219, LOC105377134, LOC105377329, LOC105379109, LOC105379340, LOC107984643, LOC107984948, LOC107985101, LOC107985535, LOC107986237, LOC107986277, LOC107986337, LOC107986375, LOC112268032,
LOC122526780, LOC124900193, LOC124900239, LOC124900263, LOC124900275, LOC124900307, LOC124900326, LOC124900339, LOC124900476, LOC124900505, LOC124900537, LOC124900558, LOC124901355, LOC124901405, LOC124901990, LOC124902108, LOC124902439, LOC124902453, LOC124902571, LOC124902629, LOC124902723, LOC124902769, LOC124903074, LOC124903372, LOC124903419,
LOC124903931, LOC124903956, LOC124904039, LOC124904048, LOC124904154, LOC124904242, LOC124904332, LOC124904522, LOC124904613, LOC124904642, LOC124904890, LOC124904917, LOC124905134, LOC124906209, LOC124906348, LOC124907725, LOC124907998, LOC127814295, LOC339966, LOC388282, LOC390332, LOC400026, LOC401913, LOC402229, LOC643381,
LOC646012, LOC646870, LOC647132, LOC730098, LONP1, LONP2, LONRF1, LOX, LPAR1, LPAR6, LPCAT1, LPCAT3, LPIN1, LPP, LPXN, LRAT, LRATD1, LRATD2, LRCH3, LRCH4, LRFN4, LRIF1, LRIG1, LRIG2, LRIG2-DT,
LRIG3, LRIG3-DT, LRMDA, LRP10, LRP12, LRP2BP, LRP5L, LRP6, LRPPRC, LRR1, LRRC14, LRRC27, LRRC28, LRRC31, LRRC36, LRRC37A3, LRRC37A5P, LRRC37B, LRRC40, LRRC41, LRRC42, LRRC45, LRRC46, LRRC47, LRRC49,
LRRC51, LRRC56, LRRC57, LRRC58, LRRC59, LRRC63, LRRC69, LRRC75B, LRRC8A, LRRC8B, LRRC8C-DT, LRRC9, LRRD1, LRRFIP1, LRRFIP2, LRRIQ3, LRRK1, LRRN1, LRRTM3, LRSAM1, LSG1, LSM1, LSM10, LSM12, LSM14A,
LSM14B, LSM2, LSM4, LSM5, LSM7, LSM8, LSR, LTA4H, LTAP1, LTB4R, LTBP4, LTBR, LTF, LTN1, LTV1, LUC7L, LUC7L2, LUC7L3, LUCAT1, LUM, LURAP1L-AS1, LUZP1, LVRN, LY6K, LYAR,
LYN, LYPD5, LYPD6, LYPLA1, LYRM1, LYRM2, LYRM7, LYRM9, LYSET, LYSMD1, LYSMD2, LYSMD3, LYST, LYZL6, LZIC, LZTFL1, LZTR1, MAB21L3, MACF1, MACIR, MACO1, MACROD1, MACROD2, MAD1L1, MAD2L1,
MAD2L1BP, MAD2L2, MADCAM1, MADD, MAEA, MAEL, MAF1, MAFB, MAFF, MAFG, MAFK, MAGEA11, MAGEA12, MAGED1, MAGEF1, MAGEH1, MAGI1, MAGI2, MAGI2-AS3, MAGIX, MAGOH, MAGOH-DT, MAGOHB, MAGT1, MAIP1,
MAK16, MAL2, MALAT1, MALL, MALSU1, MAML3, MAN1A1, MAN1A2, MAN1B1, MAN1B1-DT, MAN2A1, MAN2C1, MANBAL, MANEAL, MANF, MAOA, MAP1LC3B, MAP1S, MAP2K1, MAP2K2, MAP2K3, MAP2K4, MAP2K4P1, MAP2K5, MAP2K5-DT,
MAP2K6, MAP2K7, MAP3K10, MAP3K11, MAP3K12, MAP3K13, MAP3K14, MAP3K2, MAP3K20, MAP3K3, MAP3K7, MAP3K8, MAP3K9, MAP3K9-DT, MAP4, MAP4K1, MAP4K5, MAP6D1, MAP7-AS1, MAP7D1, MAP7D3, MAP9, MAPDA, MAPK10, MAPK14,
MAPK1IP1L, MAPK4, MAPK6, MAPK6-DT, MAPK7, MAPK8, MAPK8IP3, MAPK9, MAPKAPK3, MAPKAPK5, MAPKAPK5-AS1, MAPKBP1, MAPRE1, MAPRE2, MARCHF1, MARCHF2, MARCHF3, MARCHF5, MARCHF6, MARCHF6-DT, MARCHF7, MARCHF8, MARCHF9, MARCKS, MARCOL

Factor: XBP1 (X-box binding protein 1)
